Organism: Mus musculus
Source: RegNetwork

Targets (3):
- Nr2e1 (nuclear receptor subfamily 2, group E, member 1)
- Sirt1 (sirtuin 1)
- Sox6 (SRY (sex determining region Y)-box 6)

Regulator: Bcl11a (BCL11 transcription factor A)
